GO term: lens fiber cell development
Species: Xenopus tropicalis
Database: Gene Ontology annotations
Description: The process whose specific outcome is the progression of a lens fiber cell over time, from its formation to the mature structure. Cell development does not include the steps involved in committing a cell to a lens fiber cell fate. A lens fiber cell is any of the elongated, tightly packed cells that make up the bulk of the mature lens in a camera-type eye.
Identifier: GO:0070307
Synonyms: lens fibre cell development
Parent terms: is a epithelial cell development; part of lens fiber cell differentiation
Child terms with annotated genes: lens fiber cell morphogenesis (1)
Aspect: biological process
Evidence codes: IBA biological aspect of ancestor; IMP mutant phenotype

Genes annotated directly (2):
- bfsp1 (beaded filament structural protein 1): involved in, IBA
- tdrd7 (tudor domain containing 7): acts upstream of or within, IMP (part of lens development in camera-type eye) PMID:32420594

Further genes annotated to more specific terms (1):
prox1
